cyclic-nucleotide phosphodiesterase activity
Canis lupus familiaris, Gene Ontology annotations

Catalysis of the reaction: a nucleoside cyclic phosphate + H2O = a nucleoside phosphate.

Identifier: GO:0004112
Parent terms: is a phosphoric diester hydrolase activity
Child terms with annotated genes: 2',3'-cyclic-nucleotide 3'-phosphodiesterase activity (1); 3',5'-cyclic-nucleotide phosphodiesterase activity (25); 2',3'-cyclic-nucleotide 2'-phosphodiesterase activity (1)
Aspect: molecular function
Evidence codes: IBA biological aspect of ancestor

Genes annotated directly (2):
- MPPED1 (metallophosphoesterase domain containing 1): enables, IBA
- MPPED2 (metallophosphoesterase domain containing 2): enables, IBA

Further genes annotated to more specific terms (27):
PDE4B, PDE7A, PDE8A, PDE2A, PDE6H, PDE6G, PDE5A, CNP, PDE4D, PDE4C, A0A8I3PLB1, PDE7B, PDE1A, PDE11A, PDE10A, ADPRM, PDE6B, PDE4A, PDE9A, A0A8I3PT58, PDE1C, PDE6A, PDE1B, PDE3B, PDE6C,
PDE8B, PDE3A
